microRNA set: APC-Cdc20 mediated degradation of Nek2A
Species: Homo sapiens
Database: miEAA, miRPathDB Reactome mature

microRNAs (11):
hsa-miR-653-5p, hsa-miR-188-5p, hsa-miR-3126-3p, hsa-miR-6730-5p, hsa-miR-365a-3p, hsa-miR-615-3p, hsa-miR-6716-5p, hsa-miR-100-5p, hsa-miR-215-5p, hsa-miR-651-3p, hsa-miR-488-3p
